# SIMA

Organism: Homo sapiens
Source: Harmonizome dataset CCLE Cell Line Gene Mutation Profiles
Set type: cell line
Association: gene-cell line associations by mutation of gene in cell line
Measurement: gene mutation by hybrid capture sequencing

Genes (71):
- ADAM17 (ADAM metallopeptidase domain 17)
- ADAM28 (ADAM metallopeptidase domain 28)
- ADGRG4 (adhesion G protein-coupled receptor G4)
- AKAP12 (A-kinase anchoring protein 12)
- AKAP9 (A-kinase anchoring protein 9)
- ALPK1 (alpha kinase 1)
- ALPK2 (alpha kinase 2)
- BRCA2 (BRCA2 DNA repair associated)
- CACNA1F (calcium voltage-gated channel subunit alpha1 F)
- CCDC50 (coiled-coil domain containing 50)
- CDK3 (cyclin dependent kinase 3)
- CEP43 (centrosomal protein 43)
- CHD1 (chromodomain helicase DNA binding protein 1)
- CHD9 (chromodomain helicase DNA binding protein 9)
- CIITA (class II major histocompatibility complex transactivator)
- CLTCL1 (clathrin heavy chain like 1)
- CMC4 (C-X9-C motif containing 4)
- CREB3L2 (cAMP responsive element binding protein 3 like 2)
- CTBP2 (C-terminal binding protein 2)
- DAPK1 (death associated protein kinase 1)
- DOCK3 (dedicator of cytokinesis 3)
- DYRK1B (dual specificity tyrosine phosphorylation regulated kinase 1B)
- DYRK3 (dual specificity tyrosine phosphorylation regulated kinase 3)
- EIF4E (eukaryotic translation initiation factor 4E)
- EP300 (EP300 lysine acetyltransferase)
- EPHA6 (EPH receptor A6)
- ERBB3 (erb-b2 receptor tyrosine kinase 3)
- FLI1 (Fli-1 proto-oncogene, ETS transcription factor)
- FLT4 (fms related receptor tyrosine kinase 4)
- FMN2 (formin 2)
- GPC3 (glypican 3)
- GRIA3 (glutamate ionotropic receptor AMPA type subunit 3)
- GUCY2C (guanylate cyclase 2C)
- ILK (integrin linked kinase)
- INPP4B (inositol polyphosphate-4-phosphatase type II B)
- ITGB1 (integrin subunit beta 1)
- KALRN (kalirin RhoGEF kinase)
- KMT2A (lysine methyltransferase 2A)
- LATS2 (large tumor suppressor kinase 2)
- LMNB2 (lamin B2)
- MAF (MAF bZIP transcription factor)
- MAML2 (mastermind like transcriptional coactivator 2)
- MAML3 (mastermind like transcriptional coactivator 3)
- MAP3K1 (mitogen-activated protein kinase kinase kinase 1)
- MAP3K14 (mitogen-activated protein kinase kinase kinase 14)
- MAP3K4 (mitogen-activated protein kinase kinase kinase 4)
- MAPK14 (mitogen-activated protein kinase 14)
- MAPK3 (mitogen-activated protein kinase 3)
- MECOM (MDS1 and EVI1 complex locus)
- MSH3 (mutS homolog 3)
- MYC (MYC proto-oncogene, bHLH transcription factor)
- NCAM1 (neural cell adhesion molecule 1)
- NEK3 (NIMA related kinase 3)
- NPR1 (natriuretic peptide receptor 1)
- NR1H2 (nuclear receptor subfamily 1 group H member 2)
- PAX3 (paired box 3)
- PDE4DIP (phosphodiesterase 4D interacting protein)
- PMS1 (PMS1 homolog 1, mismatch repair system component)
- PREX2 (phosphatidylinositol-3,4,5-trisphosphate dependent Rac exchange factor 2)
- PRKDC (protein kinase, DNA-activated, catalytic subunit)
- RBPJ (recombination signal binding protein for immunoglobulin kappa J region)
- RECQL4 (RecQ like helicase 4)
- ROBO2 (roundabout guidance receptor 2)
- RPS6KA2 (ribosomal protein S6 kinase A2)
- SEPTIN9 (septin 9)
- STK25 (serine/threonine kinase 25)
- STK31 (serine/threonine kinase 31)
- TENM1 (teneurin transmembrane protein 1)
- TP63 (tumor protein p63)
- TTN (titin)
- VEGFC (vascular endothelial growth factor C)
